# LDLRAD4-AS1

Organism: Homo sapiens
Source: Enrichr library lncHUB lncRNA Co-Expression
Set type: genes whose expression correlates most with the named gene across public RNA-seq samples
Resource: https://amp.pharm.mssm.edu/lnchub/

Genes (100):
RC3H1, ASH1L, POU5F2, KIAA1328, ZNF236, LDLRAD4, ARID2, MON2, ZNF460, BDP1, CDR1, HMBOX1, ANKRD30A, ZNF91, CPLANE1, BRWD1, ATXN1, TAS2R46, TAS2R30, GCNT7, OR1L6, ZC3H6, ZBTB20, ZNF587B, ASB14,
MYSM1, CCDC7, ZNF814, SHPRH, SPDYE5, MGA, ATAD2B, OR13G1, GPR52, KMT2C, TAS2R19, ANKRD61, TAS2R3, POTEI, OR1L4, OCLM, USF3, ADAM20, KIAA0825, NF1, SPDYE2B, C11orf65, CEP350, BLTP1, HAPSTR1,
TAS2R50, SPATA31G1, UBN2, ZNF519, ZNF407, ZNF417, AGO3, WDPCP, VPS13B, PBOV1, SPDYE1, NBPF19, BIRC6, ZNF717, PRSS48, ANKRD26, TAS2R13, ZBTB37, BPTF, DNAH14, RAPGEF6, ANKRD36B, HELZ, OR14A2, TAS2R4,
PHC3, ANKRD36, NEBL, SPDYE2, ZNF81, NBPF10, TNRC6B, OR9A2, GARIN6, ZNF782, DEFB108B, SMG1, ATXN7, ZNF678, NOTCH2NLA, INO80D, MBD5, ZNF484, ALMS1, BAZ2B, USP34, ZBED6, KCNRG, TAS2R31, SPDYE16
